# positive regulation of stem cell differentiation

Organism: Caenorhabditis elegans
Source: Gene Ontology annotations
Aspect: biological process
Evidence codes: IGI genetic interaction; IMP mutant phenotype

Any process that activates or increases the frequency, rate or extent of stem cell differentiation.

Genes annotated directly (2):
- fog-2 (F-box domain-containing protein): involved in, IMP (occurs in germ line) PMID:26552888
- teg-1 (GYF domain-containing protein): involved in, IGI with glp-1 PMID:22275078

Identifier: GO:2000738
Parent terms: is a positive regulation of cell differentiation; is a regulation of stem cell differentiation
Regulates: positively regulates stem cell differentiation
